Elaphurus davidianus: curated Gene Ontology annotations
Source: UniProt-GOA
Evidence codes: ISS sequence or structural similarity

cytoplasm (cellular component, GO:0005737)
- SRY (Sex-determining region Y protein): located in, ISS

mitochondrial inner membrane (cellular component, GO:0005743)
- MT-CYB (Cytochrome b): located in, ISS

nuclear speck (cellular component, GO:0016607)
- SRY: located in, ISS

nucleus (cellular component, GO:0005634)
- SRY: located in, ISS
